# endonuclease activity

Organism: Rattus norvegicus
Source: Gene Ontology annotations
Aspect: molecular function
Evidence codes: IBA biological aspect of ancestor; IEA electronic annotation; ISO sequence orthology

Catalysis of the cleavage of ester linkages within nucleic acids by creating internal breaks.

Genes annotated directly (3):
- Dis3 (DIS3 exosome endoribonuclease and 3'-5' exoribonuclease): enables, IBA; IEA; ISO
- Exog (exo/endonuclease G): enables, ISO
- Setmar (SET and mariner transposase domain methyltransferase): enables, ISO

Genes annotated directly: enables, IEA; ISO (11):
Ankle1 Apex1 Dnase1l3 Ercc5 Ern1 Ern2 Mus81 N4bp2 Rag1 Rexo4 Snd1

Genes annotated directly: enables, IEA (9):
- Endov (endonuclease V)
- Endog (endonuclease G)
- Nynrin (NYN domain and retroviral integrase containing)
- Apex2 (apurinic/apyrimidinic endodeoxyribonuclease 2)
- Mre11 (MRE11 double strand break repair nuclease)
- Smg6 (SMG6 nonsense mediated mRNA decay factor)
- Las1l (LAS1-like, ribosome biogenesis factor)
- Apex2l1 (APEX nuclease (apurinic/apyrimidinic endonuclease) 2-like 1)
- Zranb3 (zinc finger RANBP2-type containing 3)

Shown not to apply (2):
- Alkbh2 (alkB homolog 2, alpha-ketoglutarate-dependent dioxygenase): enables, ISO
- Alkbh3 (alkB homolog 3, alpha-ketoglutarate-dependent dioxygenase): enables, ISO

Further genes annotated to more specific terms (110):
AC118772.1, Ago2, Ago3, Ago4, Alkbh1, Ankzf1, Aplf, Aste1, Bacc1, Bivm, Cpsf3, Dbr1, Dclre1c, Dffb, Dicer1, Dna2, Dnase1, Dnase1l1, Dnase1l2, Dnase2, Dnase2b, Drosha, Elac1, Elac2, Eme1,
Eme2, Endou, ENSRNOG00000063954, Ercc1, Ercc4, Ercc4l1, Exo1, Fan1, Fastkd5, Fen1, Gen1, Hmga1, Hmga2, Ints11, Lactb2, Mblac1, Mgme1, Mlh1, Mrpl44, Neil1, Neil2, Neil3, Nme1, Nob1, Nthl1,
Nudt12, Nudt16, Nudt16l2, Ogg1, Piwil1, Piwil2, Piwil4, Pld6, Pms1, Pms2, Polb, Pop1, Pop4, Pop5, Pop7, Ppp1r8, Prorp, Ptbp1, Rad50, Rad51c, Rbbp8, Rida, Rnase1, Rnase1l1, Rnase1l2,
Rnaseh1, Rnaseh2a, Rnasek, RNaseP_nuc, Rnaset2, RNase_MRP, Rpp14, Rpp21, Rpp25, Rpp30, Rpp38, Rpp40, Rpph1, Rps3, Rps3l1, Slc25a16, Slfn9, Slx1b, Spo11, Swt1, Tatdn1, Tatdn3, Tsen2, Tsen34, Tsnax,
Uchl3, Xrcc1, Xrcc3, Xrcc4, Xrcc5, Xrcc6, Ybey, Zc3h12a, Zc3h12b, Zc3h12d

Identifier: GO:0004519
Parent terms: is a nuclease activity
Child terms with annotated genes: DNA endonuclease activity (68); RNA endonuclease activity (68)
